Organism: Saccharomyces cerevisiae S288C
Source: Gene Ontology annotations
Aspect: biological process
Evidence codes: IBA biological aspect of ancestor; IDA direct assay; IEA electronic annotation; IMP mutant phenotype

Genes annotated directly (18):
- ATP6 (F1F0 ATP synthase subunit a): involved in, IMP PMID:17940284; IDA PMID:20691145; IMP PMID:6251866; IEA; 1 more
- ATP16 (F1F0 ATP synthase subunit delta): involved in, IDA PMID:20691145; IMP PMID:8026496; IEA; IBA
- TIM11 (F1F0 ATP synthase subunit e): involved in, IDA PMID:20691145; IMP PMID:9857174; IEA
- ATP3 (F1F0 ATP synthase subunit gamma): involved in, IDA PMID:20691145; IMP PMID:7929329; IEA; IBA
- ATP14 (F1F0 ATP synthase subunit h): involved in, IDA PMID:20691145; IMP PMID:8702761; IEA; IBA
- ATP19 (F1F0 ATP synthase subunit k): involved in, IDA PMID:20691145; IMP PMID:9857174; IBA
- ATP17 (F1F0 ATP synthase subunit f): involved in, IDA PMID:20691145; IMP PMID:9288937; IEA; IBA
- ATP18 (F1F0 ATP synthase subunit i): involved in, IDA PMID:20691145; IMP PMID:9867807; IMP PMID:9867878; IEA; 1 more
- MCO10 (Mco10p): involved in, IBA
- ATP5 (F1F0 ATP synthase subunit 5): involved in, IMP PMID:15254373; IDA PMID:20691145; IMP PMID:2146269; IEA
- ATP2 (F1F0 ATP synthase subunit beta): involved in, IDA PMID:20691145; IMP PMID:2529856; IMP PMID:6225776; IEA
- ATP4 (F1F0 ATP synthase subunit 4): involved in, IDA PMID:20691145; IMP PMID:8068646; IEA; IBA
- ATP15 (F1F0 ATP synthase subunit epsilon): involved in, IDA PMID:20691145; IMP PMID:8416924; IEA
- ATP8 (F1F0 ATP synthase subunit 8): involved in, IDA PMID:20691145; IMP PMID:8662204; IEA; IBA
- ATP1 (F1F0 ATP synthase subunit alpha): involved in, IDA PMID:20691145; IMP PMID:2876995; IEA; IBA
- ATP20 (F1F0 ATP synthase subunit g): involved in, IMP PMID:10336613; IDA PMID:20691145; IMP PMID:9857174; IEA
- ATP7 (F1F0 ATP synthase subunit d): involved in, IMP PMID:1832157; IDA PMID:20691145; IEA; IBA
- OLI1 (F0 ATP synthase subunit c): involved in, IDA PMID:20691145; IEA; IBA

Complexes and other annotated entities (1):
- Mitochondrial proton-transporting ATP synthase complex: involved in, IDA PMID:20691145

Further genes annotated to more specific terms (1):
- NCA3 (SUN family protein NCA3)

GO term: proton motive force-driven ATP synthesis
The chemical reactions and pathways resulting in the formation of ATP driven by transport of protons across a membrane to generate an electrochemical gradient (proton-motive force).
Identifier: GO:0015986
Parent terms: is a ATP biosynthetic process
Child terms with annotated genes: proton motive force-driven mitochondrial ATP synthesis (5)
